actin filament severing
Saccharomyces cerevisiae S288C, Gene Ontology annotations

The process in which an actin filament is broken down into smaller filaments.

Identifier: GO:0051014
Synonyms: F-actin severing
Parent terms: is a actin filament-based process
Child terms with annotated genes: actin filament debranching (2)
Aspect: biological process
Evidence codes: IBA biological aspect of ancestor; IDA direct assay; IMP mutant phenotype

Genes annotated directly (3):
- COF1 (cofilin): involved in, IDA PMID:14680631; IDA PMID:8421056; IBA
- SRV2 (adenylate cyclase-binding protein): involved in, IDA PMID:23135996
- TWF1 (twinfilin TWF1): involved in, IDA PMID:16569665; IMP PMID:16569665

Further genes annotated to more specific terms (2):
CRN1, AIM7
